Organism: Homo sapiens
Source: miEAA, HMDD precursor

microRNAs (6):
hsa-mir-122, hsa-mir-146a, hsa-mir-155, hsa-mir-126, hsa-mir-21, hsa-mir-223

microRNA set: Non-Neoplastic Diseases
